Set: Underdeveloped brows
Species: Homo sapiens
Database: Enrichr library DisGeNET
Set type: genes associated with a disease
Resource: https://www.disgenet.org

Genes (47):
- ANTXR1 (ANTXR cell adhesion molecule 1)
- ASXL1 (ASXL transcriptional regulator 1)
- BRAF (B-Raf proto-oncogene, serine/threonine kinase)
- CITED2 (Cbp/p300 interacting transactivator with ED-rich tail 2)
- ESCO2 (establishment of sister chromatid cohesion N-acetyltransferase 2)
- FGFR2 (fibroblast growth factor receptor 2)
- FGFR3 (fibroblast growth factor receptor 3)
- GATA4 (GATA binding protein 4)
- GATA5 (GATA binding protein 5)
- GATA6 (GATA binding protein 6)
- GDF1 (growth differentiation factor 1)
- GHR (growth hormone receptor)
- GJA5 (gap junction protein alpha 5)
- JAG1 (jagged canonical Notch ligand 1)
- KLHL7 (kelch like family member 7)
- KRAS (KRas proto-oncogene, GTPase)
- LIG4 (DNA ligase 4)
- MAP2K1 (mitogen-activated protein kinase kinase 1)
- MAP2K2 (mitogen-activated protein kinase kinase 2)
- MASP1 (MBL associated serine protease 1)
- NKX2-5 (NK2 homeobox 5)
- NKX2-6 (NK2 homeobox 6)
- NSUN2 (NOP2/Sun RNA methyltransferase 2)
- PEX1 (peroxisomal biogenesis factor 1)
- PEX10 (peroxisomal biogenesis factor 10)
- PEX11B (peroxisomal biogenesis factor 11 beta)
- PEX12 (peroxisomal biogenesis factor 12)
- PEX13 (peroxisomal biogenesis factor 13)
- PEX14 (peroxisomal biogenesis factor 14)
- PEX16 (peroxisomal biogenesis factor 16)
- PEX19 (peroxisomal biogenesis factor 19)
- PEX2 (peroxisomal biogenesis factor 2)
- PEX26 (peroxisomal biogenesis factor 26)
- PEX3 (peroxisomal biogenesis factor 3)
- PEX5 (peroxisomal biogenesis factor 5)
- PEX6 (peroxisomal biogenesis factor 6)
- PRMT7 (protein arginine methyltransferase 7)
- RAB23 (RAB23, member RAS oncogene family)
- RBM10 (RNA binding motif protein 10)
- SKIC3 (SKI3 subunit of superkiller complex)
- SLC25A24 (solute carrier family 25 member 24)
- SOX11 (SRY-box transcription factor 11)
- TCF12 (transcription factor 12)
- TRAPPC9 (trafficking protein particle complex subunit 9)
- TWIST1 (twist family bHLH transcription factor 1)
- ZFPM2 (zinc finger protein, FOG family member 2)
- ZIC1 (Zic family zinc finger 1)
